NCI-H2461
Homo sapiens, Harmonizome dataset Klijn et al., Nat. Biotechnol., 2015 Cell Line Gene Expression Profiles

cell line derived from lung (Klijn et al., Nat. Biotechnol., 2015)

Set type: cell line
Association: gene-cell line associations by differential expression of gene across cell lines
Measurement: gene expression by RNA-seq

High expression (520):
HOXA5, HOXA3, PLBD2, MRNIP, UBE3B, SLC12A8, SH2D4A, SQSTM1, KCTD10, ZFAND2A, USP40, PSMG3-AS1, NFYB, DAGLB, GSDME, PRDM4, SNX8, AP5Z1, SNAPC1, JAZF1, GATB, SLC38A7, ZFP41, PDE4DIP, FGF2,
WNK4, NUDT6, ZNF578, ZNF571-AS1, WIPI2, CBLB, DBNL, LOC100268168, RNF216, ZNF699, TEX19, SDSL, C8orf33, POLR1F, DDX56, HCFC2, PKD1L1, TXNRD1, SKAP2, YKT6, FKBP9, FADS3, FBXO32, PCDHB13, SAP30BP,
FTL, ZNF23, VAT1, EPG5, MGARP, CTIF, NUDCD3, TLE4, TNXB, WNT2B, ZNF404, CCDC80, PEAR1, NBPF10, HIBADH, ATG12, SLC8B1, FBXL18, RPL26L1, VPS37A, STARD3NL, NRBP2, ATXN2, TAX1BP1, SCRN1,
TCTN1, C1S, SORBS3, C4A, GNS, CHLSN, C4B, GNA12, C4B_2, COX7A1, BRAP, FSTL1, MIR3936HG, SNF8, ZMAT2, SERAC1, RNF216P1, LOC401320, PAPSS2, RBAKDN, PAPPA, EEA1, HSPA1A, MICALL2, LRP1,
DNAAF5, URGCP, ZNF354B, ADGRG6, ANKRD52, NCOA7, HSPA1B, SPEG, ZC3H3, MALSU1, SLC22A5, ERI1, PWP1, ARL4A, WASHC4, NMT1, FZD2, MBOAT7, SFSWAP, NACC2, ARHGAP17, SHC1, THBS3, PLEKHA7, PPIA,
DOCK11, SLC22A4, EID3, MAFK, ATXN1L, SYNPO, KLHDC8B, URGCP-MRPS24, LAMC1, CYTH3, TSPAN10, CCDC71L, ASAP1, SLC7A11, ZNF7, ARHGAP10, FKTN, KLF7, WNT3, GIT2, TBC1D13, THSD1, USP42, TNS3, IQCE,
AP3S1, RND3, SPIN1, QSOX1, TIMP2, LOXL2, ABCA1, ANKRD50, AMOTL2, GFPT2, DDR2, PEA15, CEP290, DHX38, RAC1, MEIS2, WASHC5, PSMA2, SART3, EPHA4, VPS25, BBS2, ZFP90, TSC1, PDGFA,
UQCC1, TMEM14C, FKBP15, HERPUD2, IGFBP6, TNKS, AP2M1, MRPS24, PBX1, MTSS2, USP30, MRPL32, DHRS2, TMC3, VAC14, UTP20, RBAK-RBAKDN, YIPF5, NCOR2, COL5A2, REXO4, LOC100507156, MATN2, SLC7A11-AS1, RBM19,
AOX1, C1R, IER5L, VPS41, AP4E1, ISCU, DGKD, ATP6V0E1, ZNF432, LOX, PURB, NPR1, TNS2, DYRK3, NEK1, FLNC, PITPNM2, ZNF12, FHIP2B, SPTAN1, TCHP, VOPP1, CALCOCO1, SNX13, ZNF319,
LCAT, DCTN2, CHAD, OGFRL1, JRK, MEIOB, CYBRD1, MIR4743, COX19, GADD45B, CYP1B1, GRIN2D, NMT2, PCDHB9, EFEMP2, NCS1, SCN8A, RP9P, MIR3655, CDKN1A, DYNC1LI2, DCTN4, COPZ1, NEK7, ANO6,
LOC100128653, TNS1, STAG3, COMMD5, CAMK2A, ZNF827, REC8, DSE, ZNF841, LOC100506870, PSMG3, GRN, DRAM1, CTSA, PCDHGB5, ASB6, OBSCN, BMP2K, PSME3, SRGAP1, NAA25, BDNF, PIK3C3, LOC728613, CLIP3,
RPTOR, METTL22, GSTM2, ZDHHC4, FTCD, DHRS3, DYNC1I2, IGF2R, PXDC1, LRRC14, DAB2, ZNF880, SMG8, ZBTB41, ZNF623, RUSC2, DSTYK, SHARPIN, CYLD, ABI3BP, PTPN11, HYI, LINC01963, PCDHGB4, BCO2,
TNFRSF10B, CNOT7, C7orf25, IDH3B, CKAP4, MINDY4, FER1L5, ZNF268, KLHL7, ADAM1A, NPR2, SHBG, LOC100130027, VTN, HTATSF1P2, ADAMTSL4, NRSN2, CLPTM1L, PHETA1, MAPKAP1, ZBTB4, TNRC18, HIC1, RAB5C, SGK1,
PLRG1, ZNF517, SEC22B, MBD1, DNMBP-AS1, FCHSD1, THBS2, B3GNT9, PCDHGA12, INMT-MINDY4, PLEKHA2, RTN4, OGDH, ICE1, PPP2CB, LSM5, GRINA, HUS1, FNIP1, NLRP1, ZNF426, CES2, ZC2HC1A, CIZ1, RNF111,
MIMS1, FUBP3, RIPOR1, PXN, TIGD5, NKIRAS2, PPP1R3F, LASP1, LANCL2, PALM, HSD17B14, MAPKAPK5, RECQL5, PHAX, CDK13, ARL4D, AP3S2, KNDC1, ARHGAP23, PRNP, SEPTIN7, AK1, ST7L, RAB3IL1, VSIR,
SH3BP5L, TAF7, WBP1L, CEP170, NPLOC4, FBLIM1, PCDHGA2, PXN-AS1, HTR7P1, BLVRA, SOCS5, TNFSF4, PCDHGA3, MAMSTR, LRRN4CL, HDAC7, PCDHB10, SPNS1, PLCB4, PCDHGA7, PLEKHM1, NDUFA12, HMOX1, EBF4, KDELR2,
RIC8A, PFDN1, LIMA1, TMEM230, ANKLE2, TBCD, ACSF2, PFDN5, MPLKIP, TMEM106B, MSL3B, BDNF-AS, VPS39, SPTLC1, DUSP3, ANAPC7, PHAF1, PCDHGA8, PCDHGA6, NUTF2, RNF10, SAP30L, SOD2, PCDHGA10, MIR3652,
GASK1B, TMTC3, LOC100128105, NBR1, KANK2, ZNF702P, HSPB1, APPL2, INPP5E, BMP1, MAP1B, ASAP3, C1QL1, PCDHGB3, CPLANE1, MAP3K12, FBXW8, BTBD3, FAM220A, FBXO2, URM1, BAX, PCDHGA11, GLIS2, PCDHGA5,
PCDHGA9, DVL3, AS3MT, PCDHGA1, ADAMTSL5, STAC2, TTPAL, MARCKS, CUX1, ITGA5, CALHM2, GPC1, PCDHGB6, PCDHGB2, HINT3, SAMD11, EP400, LOC100506990, TTC1, EGFR, LOC100128130, PPP1R12A, OGFOD2, FASTKD4, PCDHGC5,
PCDHGC4, MAP1LC3A, VPS53, UBE2F, PCDHGA4, PCDHGB1, TMEM250, PSMB7, TSPAN18, PCDHGB7, MIR1307, TMEM59L, SRP14, IER5, STAR, TRIM32, STAM, TMUB2, SNX3, COL5A1, DNAJB4, MPV17, HACD1, TEKTIP1, HSPB6,
LHFPL2, CEMP1, NNAT, TOMM7, NAV3, CD68, LIPE, POLD2, NFIX, MEGF6, DHX8, TPD52L2, TMEM222, TM2D2, QPRT, USP32, BORCS7-ASMT, ZDHHC2, TTBK2, BACE1

Low expression (718):
DNAJC16, CHEK2, CASP9, RUMY4, TLE6, CITED1, LOC642441, LOC644762, ATF7IP, SLC38A5, ANKRD31, DCAF11, SULT1A3, BORCS5, EMSY, RPEL1, ETFRF1, LCK, RIBC1, KYAT3, KCNE2, PAPLN, FGFBP3, CD4, OXNAD1,
TBX10, NRL, RNF220, FLJ13224, C10orf143, GPM6B, LOC100505932, L2HGDH, CGREF1, ABCB7, LINC01144, SEPSECS-DT, GTSE1-DT, FRAT2, RAB30-DT, THAP9, AUNIP, DLG2, FOXN3-AS1, S100A5, GON7, LDLRAD1, ABCG5, SLC25A14, TNFRSF18,
MBNL3, PWP2, TMX1, AIFM1, AKR1A1, GPX2, WARS2, MPL, ANGPT2, EMC9, IGFLR1, ARHGEF39, NFXL1, C1orf50, RALGAPA1, MIR4271, DMAC2L, DEPDC5, UBR7, CAMKMT, TLL2, ZNF620, TMEM238, GFI1, ENOPH1,
MTMR9LP, PEX1, C6orf163, SRP54, RBM4B, CCDC163, CD72, ZNF518A, ZMYND12, LOC728975, COQ6, LINC01547, WDR89, SLC25A5, ACTA1, PPP1R3E, IPO8, MDP1, ADCK1, ACYP1, RWDD2B, RPP25L, TESK2, LYSET, PDXP,
FAM47E, OFD1, ERO1A, FAM162A, DHRS13, RPGR, NPRL2, PIGA, POU5F1, DHFR, VRK1, SRSF8, CFAP298, IGFALS, PTPN18, GMEB1, BRCC3, PTPN4, PSMG1, COL2A1, CCDC107, LGALS4, IQCH-AS1, PLCH2, WAS,
GTF3C6, PAXIP1-DT, RPS6KA5, ADCY10P1, RPS10P7, TIMM8A, LOC283588, ECE2, HINT2, TIMM17B, POLR2H, GSTZ1, DNAAF2, CELA2B, MAGIX, RAD9A, BDH1, MTHFD1, HACL1, ALOX12B, RAD51AP1, LOC100288846, EIF3IP1, NIPAL2, PATZ1,
TNS4, ALG10, DDX11, DANCR, SNORA29, TIMCC, VIPR1, AGMAT, SLC2A11, FMC1, NGLY1, MTHFSD, CRPPA, ZNF747, PRKRA, RAB38, FAIM, SPTSSA, CHAC2, CPT2, MIR943, PAXBP1, RNF138P1, LOC100132240, SOX7,
HK2, PAQR7, APEH, ATP5PO, RAD52, FAM117B, SLC25A5-AS1, PDK3, LOC440600, TRPT1, GPD1L, OXSM, SACK1E, DLST, GART, DSCC1, CCDC171, CCT8, FANCG, C15orf61, ADGRV1, ARG2, PAXBP1-AS1, TXNDC16, AKAP3,
AKAP19, INAVA, ACP7, ANAPC4, NCKIPSD, FBXO15, MKRN2OS, GGA1, EGR2, EFCAB12, RPAIN, SETD3, PIGH, H1-4, GCGR, CAGE1, SPATA2L, MUTYH, RCOR1, POLE2, GLMN, NAALADL1, CATSPERG, LINC00324, MIR4426,
HELQ, PI4K2B, AOX2P, ABHD5, FDX1, NKAPP1, ARHGAP11B, RMI2, EFCAB11, IFNAR1, TTC3, VBP1, DRC1, CENPC, SNU13, RAB25, NLRC3, KHK, STAB1, DICER1, ENTPD1-AS1, PIGO, ALG13, TTK, SS18L2,
MIR106B, CNOT10, MTHFD2L, SLC29A2, COL9A2, AFMID, BBOF1, SLC16A8, ZNF326, EIF2B2, ZNF653, LRRC28, PHOSPHO2, TMEM53, NOA1, HOMER1, SFXN2, MYBPC3, FGFR1OP2, CASD1, RTKN2, NDUFAF7, VIL1, LOC642846, TUBA8,
LOC645405, GMPR2, TSGA10, CRY2, TCEANC, ZBTB25, CHAF1B, CHCHD10, TMC5, LRRC8B, DHX15, DNA2, ESRRA, NDUFAF6, TMEM33, DNM1L, LOC143666, MMACHC, GNPNAT1, ENO1-AS1, LOC100507546, ZNF589, ALG6, GMDS, SDF2L1,
SMAP2, SLBP, DKC1, ADD3-AS1, TCAIM, ANKRD65, MCEE, PIGW, TMEM50B, ALDH6A1, GALR2, CTH, MRPL39, KIF9, KLB, ATP6V1B1, FANCD2, OSGEP, SNORD12C, NUP54, SASS6, ZNF532, KLHL8, NPL, NDUFA9,
ZNF691, CCS, MTM1, PRMT5-AS1, PPM1A, RNASEH2C, LOC441242, COQ2, LAPTM5, LOC391322, MRPS6, DDX11-AS1, ACOT1, CDC14A, TRMT10B, NMB, RNU2-1, GHRL, MYH11, HESX1, DEPDC1B, PER2, GPBP1, CHDH, FMN1,
SLC39A9, ATG4A, EFL1, PM20D2, NEK8, STPG4, IRAG1, NARF-IT1, CCDC134, CIPC, HDHD5, ACOT2, KCNQ1OT1, LINC01816, MAD2L1, UBE2R2, CCNB1IP1, ATG4D, SLC37A4, LYG1, TXLNG, ATP1B3, WWOX, TOMM20L, CTHRC1,
CATSPERZ, RTCA-AS1, ANO1, WDR20, FANCM, OSBPL10, CISD2, STAG2, SDHAF1, ADD3, BSX, GMCL1, RNU2-2, ITGAL, PDCL3P4, EIF2B5, DCPS, BRWD3, USO1, PSMA3-AS1, PLGRKT, CC2D2B, RABGGTA, SOCS4, ULK4,
C6orf136, CEP135, RHNO1, ZNF180, NOSTRIN, HSH2D, PHF8, CDC25A, LARP1B, PARD6A, SINHCAF, ALKBH1, TBX6, LOC100506411, LOC554206, PPP6R3, BRMS1L, GPR68, QARS, BRWD1, GPHN, RTBDN, SLC4A7, PPA2, IVNS1ABP,
EXOC5, HDAC8, MLLT3, SERGEF, ENKD1, PSMA3, FTSJ1, SDR39U1, AP4B1, STRN3, KIF2C, ESPN, POMGNT2, MBIP, PYROXD1, NECAP1, CMA1, WRAP73, TDP1, PCK2, COX8A, METTL3, CHRNA5, LRRC37A6P, AP4B1-AS1,
NR1H3, TMEM187, PAFAH2, PRDX4, HEATR4, UNC5CL, ITGB1BP2, SFI1, CRYZL1, XRCC3, SYTL1, REM2, FANCD2OS, SFR1, PIM2, MGC15705, RBMXL1, ZSWIM5, RNF38, SPAG17, PHKA2-AS1, SLCO4A1-AS1, THNSL1, USP16, CHADL,
CHRNA3, PDCD2L, SRP54-AS1, MCPH1, DYNC1LI1, QTMAN, DCK, CLTRN, LAP3, WBP11, ARMH1, PTPN7, AP1AR, UBE3D, SYVN1, APEX2, F12, NRXN2, TBC1D8, RPUSD3, SDHAF3, LOC729088, SLC25A38, DHPS, DTD2,
CES3, KAT5, YPEL1, GLRX5, STT3B, STON2, TMEM254, KRAS, FBXO24, PTGR2, PSMC6, MIR922, RBM23, PPCDC, PPP4R3A, HYAL3, PYGM, NR6A1, LOC100289361, ZNF460, HILPDA, SFXN4, PANK1, GNL2, EXOC6,
CCDC81, RASL11B, ACTL10, CARMIL3, TPI1, TBX21, WEE2-AS1, FBXO7, APPL1, SLC17A5, ZBTB33, MMD, MAPK1IP1L, DPP3, TRNT1, STK38L, ZXDB, LOC113230, CHKA, RTRAF, NR4A1, SGO1, SPARCL1, LOC100652972, ULBP1,
MFSD2A, TAF6L, WDR25, CORT, PGAP2, PDCL3, ZNF552, LCORL, HAUS4, KLHL28, GNB3, EML5, PPM1L, HIC2, AKIRIN1, SNHG10, GSTCD, CLASP2, RGS16, UQCR10, MGAT4A, MTFP1, H1-0, SMIM15, UBIAD1,
CMC1, COA4, SERPINF1, SUZ12, LINC01588, ADGRG2, LOC100130219, CHCHD4, FASTKD1, BLM, NELFA, SCAP, HSDL2-AS1, HMGA1P4, THOC2, UBA6-DT, C17orf100, TLE3, METAP1, LOC100507462, SLIRP, MTREX, INTS13, ASF1B, SLC25A45,
HOOK1, KLHL42, ARHGAP5-AS1, OCEL1, KIAA1958, HLCS, COX5A, LARGE2, SLC2A4, ATPAF1, TCEANC2, ISCA2, MRPS25, ZNRF3, MLH3, INKA2, ZMPSTE24, TADA3, RAB8A, PDHX, SPATA13, CCDC61, CDH23, NDC1, PPCS,
MTF2, LIN52, SLC25A33, ZNF684, SFMBT1, SLC30A9, FBXO33, MTFMT, CAT, ABHD1, LGR4, HSD11B2, PIGF, HSCB, VIPAS39, LAGE3P1, RNF113A, RASA2, CDKL1, GPSM2, DDHD1, BAG5, FAM185A, LOC100287015, CALM1,
FAM86FP, LOC100630918, LOC100507258, PHOSPHO2-KLHL23, NOP2, DNALI1, TMEM143, GNL3, RAD54L, CYP27B1, FXYD3, AMPD1, CNIH1, SACM1L, DRC9, LOC100288637, STXBP3, EFCAB5, EFCAB10, CCDC25, SLC2A9, ITGB2, LINC00852, PPP2R5C, MCM3AP-AS1,
GUSB, FIP1L1, H4C3, TBCCD1, UPRT, CPSF2, FBXL14, GRK2, MYO5C, CGRRF1, NT5DC2, CDC45, SMDT1, CIMIP7, TMX2, UQCRC1, LOC728715, ENTPD3-AS1, LRR1, VTI1B, WEE1, DCAF4, MCCC2, PAK6, UNC79,
ANKRD28, RPL10, CMTM8, POLE4, AGL, TMED8, C10orf95, HIKESHI, DRAM2, SCAF4, CENPM, CMPK1, YIPF1, SNORA23, PRPS2, MSH3, KLHL23, EYA3
